Organism: Xenopus laevis
Source: Gene Ontology annotations
Aspect: molecular function
Evidence codes: IEA electronic annotation

Genes annotated directly: enables, IEA (7):
- st3gal2.S (ST3 beta-galactoside alpha-2,3-sialyltransferase 2 gene 1 S homeolog)
- st3gal2.L (ST3 beta-galactoside alpha-2,3-sialyltransferase 2 gene 1 L homeolog)
- st3gal8.S (ST3 beta-galactoside alpha-2,3-sialyltransferase 8 S homeolog)
- st3gal8.L (ST3 beta-galactoside alpha-2,3-sialyltransferase 8 L homeolog)
- st3gal4.L (ST3 beta-galactoside alpha-2,3-sialyltransferase 4 L homeolog)
- st3gal1.S (ST3 beta-galactoside alpha-2,3-sialyltransferase 1 S homeolog)
- st3gal1.L (ST3 beta-galactoside alpha-2,3-sialyltransferase 1 L homeolog)

GO term: beta-D-galactosyl-(1->3)-N-acetyl-beta-D-galactosaminide alpha-2,3- sialyltransferase activity
Catalysis of the reaction: beta-D-galactosyl-(1->3)-N-acetyl-beta-D-galactosaminyl derivative + CMP-N-acetyl-beta-neuraminate = N-acetyl-alpha-neuraminyl-(2->3)-beta-D-galactosyl-(1->3)-N-acetyl-beta-D-galactosaminyl derivative + CMP + H+.
Identifier: GO:0047288
Synonyms: monosialoganglioside sialyltransferase
Parent terms: is a sialyltransferase activity
